COA6 (Saccharomyces cerevisiae): relations recorded in curated interaction databases

COA6 interacts with CCR4 (BioGRID) [PMID 29158339]; SCO1 (BioGRID) [PMID 25959673]; SCO2 (BioGRID) [PMID 25959673].